Vein of Galen aneurysmal malformation ORPHA:1053
Homo sapiens, Enrichr library Orphanet Augmented 2021

Set type: genes associated with a disease
Resource: http://www.orphadata.org/

Genes (101):
ACTN4, ADGRG6, AGRN, AJUBA, AMOTL2, ARHGEF16, ASAP3, B4GALT2, BAIAP2L1, BCAM, BCAR1, BOK, CARD10, CASKIN2, CCN1, CCND1, CD151, CDC42EP1, CNOT12, COL18A1, CTNND1, CTTN, DAB2IP, DAG1, DLG5,
DOCK6, DSP, DYNC2I2, EPHA2, EPHB4, ERBB2, FBLIM1, FGFR4, FKBP10, FKBP9, FLNB, GATA6, GLIS2, GNA11, GPX8, GRB7, HSPG2, HYAL2, ID1, KDELR3, KIF1C, KIF7, KIRREL1, KRT18, KRT19,
KRT8, LAMA5, LAMB1, LAMB2, LRIG3, LRP5, LRRC8E, MDK, MEX3D, MFAP2, MMP15, MYO1C, NECTIN2, NHSL3, NIBAN2, NR2F2, NR2F6, NXN, P3H4, PACSIN3, PAK4, PERP, PKP3, PLCB3, PPIC,
PTK7, PTPRF, RHBDF1, RHOD, RIPK4, S100A16, SDC1, SEMA3F, SERPINH1, SH3BP4, SHC1, SIX5, SNX33, SP6, SYDE1, TEAD2, TEAD3, TEAD4, TENT5B, TMEM54, TNFRSF12A, TPBG, TRIP6, TSPAN9, YAP1,
ZNF205
